Organism: Homo sapiens
Source: Harmonizome dataset GO Biological Process Annotations 2023
Set type: biological process
Association: gene-biological process associations from curated gene annotations
Measurement: association by literature curation

Genes (7):
MTG1, NLGN3, TSHZ3, MTG2, PHOX2B, NLGN2, ATP1A2

Gene set: regulation of respiratory system process
Any process that modulates the frequency, rate or extent of a respiratory system process, an organ system process carried out by any of the organs or tissues of the respiratory system. (Gene Ontology, GO_0044065)
Link: http://amigo.geneontology.org/amigo/term/GO_0044065
